# platelet-type bleeding disorder 10

Organism: Rattus norvegicus
Source: Alliance of Genome Resources disease annotations
Evidence codes: IEA electronic annotation

A blood platelet disease characterized by autosomal recessive inheritance of variable bleeding tendency, thrombocytopenia, giant platelets, and prolonged bleeding times that has material basis in homozygous or compound heterozygous mutation in the CD36 antigen gene on chromosome 7q21.

Associated genes (2):
- Cd36 (CD36 molecule): implicated via orthology, IEA based on CD36 (Hsa), Cd36 (Mmu)
- Serpine1 (serpin family E member 1): marker via orthology, IEA based on SERPINE1 (Hsa)

Identifier: DOID:0111046
Synonyms: BDPLT10; CD36 Deficiency; platelet glycoprotein IV deficiency
Parent terms: is a autosomal recessive disease; is a blood platelet disease; is a Inherited Blood Coagulation Disease
